Cell type: Fibroblast, Lung, Lung Cancer
Species: Homo sapiens
Database: CellMarker 2.0
Cell Ontology: CL:0000057
Papers: Lung cancer scRNA-seq and lipidomics reveal aberrant lipid metabolism for early-stage diagnosis. Science translational medicine 2022 (PMID 35108060) | Single-Cell RNA Sequencing in Lung Cancer: Revealing Phenotype Shaping of Stromal Cells in the Microenvironment. Frontiers in immunology 2022 (PMID 35126365)
Tissue: Lung
Condition: Lung Cancer

Marker genes (3):
- DCN (decorin): experiment (PMID 35108060)
- LUM (lumican): review (PMID 35126365)
- PDGFRA (platelet derived growth factor receptor alpha): review (PMID 35126365)
